Set: WP_WNT_BETA_CATENIN_SIGNALING_INHIBITORS_IN_CURRENT_AND_PAST_CLINICAL_TRIALS
Species: Homo sapiens
Database: MSigDB 2026.2.Hs, WikiPathways
Description: Wnt Beta catenin signaling inhibitors in current and past clinical trials
Exact source: WP5442

Members (5):
PORCN, CTNNB1, LRP5, LRP6, CREBBP
